Organism: Homo sapiens
Source: Enrichr library Pfam InterPro Domains
Set type: genes whose proteins contain a domain or belong to a family
Resource: ftp://ftp.ebi.ac.uk/pub/databases/interpro/

Genes (14):
- POU4F1 (POU class 4 homeobox 1)
- POU2F3 (POU class 2 homeobox 3)
- POU3F2 (POU class 3 homeobox 2)
- POU3F3 (POU class 3 homeobox 3)
- POU4F3 (POU class 4 homeobox 3)
- POU5F1 (POU class 5 homeobox 1)
- POU6F2 (POU class 6 homeobox 2)
- POU4F2 (POU class 4 homeobox 2)
- POU5F2 (POU domain class 5, transcription factor 2)
- POU2F1 (POU class 2 homeobox 1)
- IPR000327
- POU2F2 (POU class 2 homeobox 2)
- POU3F4 (POU class 3 homeobox 4)
- POU1F1 (POU class 1 homeobox 1)

Gene set: POU specific
